# ZNF628 (zinc finger protein 628)

Organism: Homo sapiens
Source: ChEA3 tissue library, skin
Content: genes co-expressed with the factor in samples of this tissue

Co-expressed genes (300):
ZBTB45, ZNF653, AHSP, MMP23B, CTD-3222D19.2, HSF1, UBALD1, SCAF1, HBG1, ZNF787, AC018755.16, KLF16, NPM1P14, H2BP2, AC104389.1, ARHGDIA, PRCC, ZNF865, RP11-15K19.2, REXO1, TEX22, RBM42, KRTAP20-2, RP11-15H20.2, C2CD4B,
DUX4L47, FKBP8, RP11-109L13.5, HLA-DRB2, RP11-540D14.8, RAB28P1, RP11-1166P10.1, MAP7D1, DUSP15, RAB35, U91328.2, RP11-468E2.6, HBZ, SF3A2, ZNF777, GSTA7P, AKT1S1, GNB2, ABHD8, NELFB, EHD1, MAP2K2, ZC3H3, ZNF837, EPN1,
ATP6V0C, PROCA1, FZR1, PPP6R1, RANBP3, DDA1, MED25, RAB5C, ERF, CTD-3105H18.16, STRN4, TSC22D4, RP11-211G3.2, RELA, GSK3A, DAPK3, MEPCE, SYCE1L, PRR14, BTBD2, ZNF205, IER5L, ARMC5, TMEM102, RP11-989E6.11,
DOHH, PHOSPHO1, IL32, SART1, SGTA, MGAT4B, HOMER3, MAF1, AP2A1, TGM6, KLC2, TMEM95, H1-10, RAP2CP1, CLPTM1, TMEM184B, RAB1B, HGS, RABL6, BORCS6, CTDNEP1, SORBS3, UBE2J2, PNPLA6, CIC,
BAG6, BRAT1, RALY, HBM, C11orf91, SF3B4, ADAT3, TRAF7, U2AF2, WIZ, STK11, PWWP2B, UBALD2, YKT6, EVI5L, FBRS, CIZ1, ZFPM1, MAPK7, TAF6L, DDX54, CNOT3, SLC75A1, ZNF598, CYP2T3P,
PNPLA2, WBP2, USF2, RAB11B, STARD3, CDC42EP1, TLE5, INTS15, ATXN7L3, SMR3B, CARM1, PIK3R2, MAP2K7, CSNK1G2, SCAMP4, CSNK1D, MLLT1, FBXL19, MARK4, CPTP, CDC34, RNF126, SLC7A10, LTC4S, BCAR1,
ELK1, CLDND2, GTPBP6, TMEM250, MRPL4, UST, KCTD17, MED16, ATAD3A, NR1H2, NSMF, CDK16, TMEM259, PPP4C, MBD3, TRABD, CCDC9, MAPKAPK2, NACC1, IRF2BP1, CORO1B, RIC8A, KDM4E, MED24, SIRT6,
VPS37C, PTPN23, INF2, MAP1S, PPDPF, PLEKHM2, RPS6KA4, PFN1, CHMP1A, DBP, BSG, CRTC2, ATXN2L, TFE3, KMT5C, PPP1R9B, MID1IP1, IRAK1, DCAF15, ZNF282, AD000671.6, FURIN, SBF1, SZRD1, PRKCSH,
UPF1, TMUB1, DLST, SMTN, FPGS, GIPC1, RAVER1, DGKZ, SENP3, SH3BP5L, BAHD1, SLC52A2, AC069368.3, TBL3, BCL9L, VPS37B, ABHD16B, AKT2, PLEKHF1, KLHL17, PRKACA, RANGAP1, ZNF524, GRINA, PPP1R18,
ZNF821, FSCN1, IL17B, STX5, UBE2M, DVL1, BAX, MAEA, PAK4, LRRC73, BCL7B, SRC, BCL2L1, SCYL1, INO80E, KHSRP, GNA11, ZNF358, ZER1, TSSK6, LZTS2, STUB1, PPP1R16A, UBTD1, XAB2,
HBQ1, NCOR2, LSM14B, SYMPK, DRAP1, PIP5K1C, PEX10, ZMYND19, LRRC45, CACTIN, CHERP, MEF2D, PDAP1, CENPB, ZDHHC18, CALM3, DHX34, PLXNB2, PSMD3, CCDC124, TBC1D10B, AC003002.4, PTBP1, ZNF646, WDR18,
RFNG, ENTREP3, TBKBP1, ATN1, PTGES2, PIAS4, SH3GL1, HIRA, NUCB1, SF3A1, MAFG, NCLN, GNL1, MIB2, TOLLIP, NIBAN2, SCRIB, MTA1, RANBP1, ZNF579, ENDOG, STK25, NDOR1, ABCF3, ATP13A2
